Organism: Homo sapiens
Source: Harmonizome dataset GO Biological Process Annotations 2015
Set type: biological process

Genes (7):
- MOCS3 (molybdenum cofactor synthesis 3)
- URM1 (ubiquitin related modifier 1)
- ELP3 (elongator acetyltransferase complex subunit 3)
- MTO1 (mitochondrial tRNA translation optimization 1)
- CTU1 (cytosolic thiouridylase subunit 1)
- ALKBH8 (alkB homolog 8, tRNA methyltransferase)
- CTU2 (cytosolic thiouridylase subunit 2)

Gene list: trna wobble uridine modification
The process in which a uridine in position 34 of a tRNA is post-transcriptionally modified. (Gene Ontology, GO_0002098)
Link: http://amigo.geneontology.org/amigo/term/GO:0002098
